Disease: Hepatitis B, Chronic
Species: Homo sapiens
Database: Comparative Toxicogenomics Database
Identifier: MESH:D019694

Marker or mechanism genes (7):
- HLA-DPB1 (major histocompatibility complex, class II, DP beta 1): PMID 19349983
- MIR885 (microRNA 885): PMID 27738331
- UBE2L3 (ubiquitin conjugating enzyme E2 L3): PMID 24162738
- CCN2 (cellular communication network factor 2): PMID 17657819
- HP (haptoglobin): PMID 16597321
- HLA-C (major histocompatibility complex, class I, C): PMID 24162738
- HLA-DPA1 (major histocompatibility complex, class II, DP alpha 1): PMID 19349983

Therapeutic target genes (1):
- IFNA2 (interferon alpha 2): PMID 12802750, 15340535, 15751770, 16246192, 16476009
